Organism: Homo sapiens
Source: Enrichr library Jensen TISSUES (part 4 of 5)
Set type: genes or proteins expressed in a tissue or cell type
Resource: http://tissues.jensenlab.org/

Genes, continued:
PDCD2, PDCD4, PDCD5, PDCD6, PDCD6IP, PDCL, PDCL2, PDCL3, PDE11A, PDE12, PDE1A, PDE1C, PDE2A, PDE3B, PDE4A, PDE4B, PDE4C, PDE4D, PDE4DIP, PDE5A, PDE6A, PDE6D, PDE7A, PDE7B, PDE8A,
PDE8B, PDE9A, PDGFA, PDGFB, PDHA1, PDHA2, PDHB, PDHX, PDIA3, PDIA4, PDIA5, PDIA6, PDIK1L, PDILT, PDK1, PDK2, PDK4, PDLIM1, PDLIM3, PDLIM4, PDLIM5, PDP1, PDP2, PDPK1, PDPN,
PDPR, PDRG1, PDS5A, PDS5B, PDSS1, PDSS2, PDXDC1, PDXK, PDXP, PDYN, PDZD11, PDZD2, PDZD4, PDZD8, PDZD9, PDZK1, PDZK1IP1, PDZRN3, PEA15, PEAK1, PEAK3, PEBP1, PEBP4, PECR, PEDS1,
PEG10, PEG3, PELI1, PELI2, PELI3, PELO, PELP1, PEMT, PENK, PEPD, PER3, PES1, PEX1, PEX10, PEX11A, PEX11B, PEX13, PEX14, PEX16, PEX19, PEX2, PEX26, PEX3, PEX39, PEX5,
PEX5L, PEX6, PEX7, PFDN1, PFDN2, PFDN4, PFDN5, PFKM, PFKP, PFN1, PFN2, PFN3, PGAM1, PGAM2, PGAM4, PGAP2, PGAP3, PGAP4, PGAP6, PGBD1, PGBD2, PGC, PGCKA1, PGD, PGF,
PGGHG, PGGT1B, PGK1, PGK2, PGLS, PGLYRP2, PGLYRP4, PGM1, PGM2L1, PGM3, PGP, PGPEP1, PGPEP1L, PGR, PGRMC1, PGS1, PHACTR1, PHACTR2, PHACTR3, PHACTR4, PHAF1, PHB1, PHB2, PHC1, PHC2,
PHC3, PHEX, PHF10, PHF11, PHF12, PHF13, PHF14, PHF19, PHF2, PHF20, PHF20L1, PHF21A, PHF21B, PHF23, PHF24, PHF3, PHF5A, PHF6, PHF7, PHF8, PHGDH, PHIP, PHKA1, PHKA2, PHLDA1,
PHLDA2, PHLDA3, PHLDB1, PHLPP1, PHLPP2, PHOSPHO2, PHPT1, PHRF1, PHTF1, PHTF2, PHYH, PHYHD1, PHYHIP, PHYKPL, PI15, PI16, PI3, PI4K2B, PI4KB, PIANP, PIAS1, PICALM, PICK1, PIDD1, PIERCE1,
PIF1, PIGA, PIGB, PIGC, PIGG, PIGH, PIGK, PIGN, PIGP, PIGQ, PIGR, PIGS, PIGW, PIGX, PIGZ, PIH1D1, PIH1D2, PIK3C2A, PIK3C2B, PIK3C3, PIK3CA, PIK3CB, PIK3CD, PIK3CD-AS1, PIK3IP1,
PIK3R1, PIK3R3, PIK3R4, PIK3R5, PIKFYVE, PILRA, PILRB, PIM1, PIMREG, PIN1, PIN4, PINK1, PIP4K2C, PIP4P2, PIP5K1A, PIP5K1C, PIPOX, PIR, PISD, PITPNC1, PITPNM1, PITPNM2, PITPNM3, PITRM1, PITX1,
PITX3, PIWIL1, PIWIL3, PIWIL4, PJA1, PJA2, PKD1, PKD1L1, PKD1L1-AS1, PKD2, PKD2L1, PKD2L2, PKDCC, PKDREJ, PKHD1L1, PKIA, PKIB, PKIG, PKM, PKMYT1, PKN1, PKN2, PKN3, PKP1, PKP2,
PKP3, PKP4, PLA1A, PLA2G10, PLA2G12A, PLA2G12B, PLA2G15, PLA2G1B, PLA2G2A, PLA2G3, PLA2G4A, PLA2G4C, PLA2G4E, PLA2G4F, PLA2G5, PLA2G6, PLA2R1, PLAA, PLAAT1, PLAAT2, PLAAT3, PLAAT5, PLAC8, PLAC9, PLAGL2,
PLAT, PLAUR, PLB1, PLCB1, PLCB2, PLCB3, PLCD1, PLCD3, PLCD4, PLCE1, PLCG1, PLCG2, PLCH1, PLCL1, PLCL2, PLCXD1, PLCXD2, PLD1, PLD2, PLD3, PLD4, PLD5, PLD6, PLEC, PLEK2,
PLEKHA1, PLEKHA2, PLEKHA3, PLEKHA4, PLEKHA5, PLEKHA7, PLEKHD1, PLEKHF2, PLEKHG1, PLEKHG2, PLEKHG4, PLEKHG4B, PLEKHG5, PLEKHG6, PLEKHG7, PLEKHH3, PLEKHJ1, PLEKHM2, PLEKHM3, PLEKHN1, PLEKHS1, PLET1, PLG, PLGRKT, PLIN1,
PLIN2, PLIN3, PLK1, PLK2, PLK3, PLK4, PLK5, PLLP, PLOD2, PLP1, PLP2, PLPBP, PLPP1, PLPP2, PLPP3, PLPP4, PLPP6, PLPPR2, PLPPR3, PLPPR4, PLPPR5, PLRG1, PLS3, PLSCR4, PLSCR5,
PLTP, PLXDC1, PLXDC2, PLXNA1, PLXNA2, PLXNB1, PLXNB2, PM20D2, PMCH, PMFBP1, PML, PMM1, PMM2, PMPCA, PMPCB, PMS2, PMVK, PNCK, PNISR, PNKD, PNKP, PNLDC1, PNLIPRP3, PNMA1, PNMA6A,
PNMA8A, PNMA8B, PNMT, PNN, PNOC, PNP, PNPLA1, PNPLA4, PNPLA5, PNPLA6, PNPLA7, PNPLA8, PNPO, PNPT1, PNRC1, PNRC2, POC1A, POC5, PODN, PODNL1, PODXL, PODXL2, POF1B, POFUT1, POFUT2,
POFUT3, POFUT4, POGK, POGLUT2, POGLUT3, POGZ, POLA1, POLA2, POLB, POLD1, POLD2, POLD3, POLDIP3, POLE2, POLE3, POLG, POLH, POLI, POLQ, POLR1A, POLR1B, POLR1D, POLR1F, POLR1G, POLR2A,
POLR2B, POLR2C, POLR2D, POLR2F, POLR2G, POLR2H, POLR2I, POLR2J, POLR2J3, POLR3A, POLR3B, POLR3C, POLR3E, POLR3F, POLR3G, POLR3GL, POLR3H, POLR3K, POLRMT, POM121, POM121C, POM121L12, POM121L2, POM121L7P, POMGNT2,
POMK, POMP, POMT2, POMZP3, PON1, PON2, PON3, POP4, POP5, POP7, POPDC1, POPDC3, POR, PORCN, POSTN, POTEB, POTEC, POTEE, POTEF, POTEG, POTEH, POTEI, POTEJ, POU2AF2, POU2F1,
POU2F3, POU3F4, POU4F3, POU6F1, POU6F2, PP13004, PP2D1, PPA1, PPA2, PPARD, PPARG, PPAT, PPBP, PPCDC, PPCS, PPDPF, PPEF1, PPEF2, PPFIA1, PPFIA2, PPFIA3, PPFIBP1, PPFIBP2, PPHLN1, PPIA,
PPIB, PPID, PPIE, PPIG, PPIH, PPIL2, PPIL3, PPIL4, PPIL6, PPIP5K1, PPL, PPM1B, PPM1D, PPM1E, PPM1F, PPM1G, PPM1H, PPM1J, PPM1K, PPM1L, PPM1M, PPM1N, PPME1, PPOX, PPP1CA,
PPP1CB, PPP1CC, PPP1R12A, PPP1R12C, PPP1R13B, PPP1R13L, PPP1R14A, PPP1R14B, PPP1R15A, PPP1R16A, PPP1R1B, PPP1R2, PPP1R21, PPP1R27, PPP1R35, PPP1R37, PPP1R3C, PPP1R3D, PPP1R3E, PPP1R3F, PPP1R42, PPP1R7, PPP1R8, PPP1R9A, PPP2CA,
PPP2CB, PPP2R1A, PPP2R1B, PPP2R2A, PPP2R2B, PPP2R2C, PPP2R2D, PPP2R3A, PPP2R3C, PPP2R5B, PPP2R5C, PPP2R5D, PPP2R5E, PPP3CA, PPP3CC, PPP3R2, PPP4C, PPP4R1, PPP4R1L, PPP4R2, PPP4R3A, PPP4R3B, PPP4R4, PPP5C, PPP6C,
PPP6R1, PPP6R2, PPP6R3, PPRC1, PPT1, PPTC7, PPWD1, PQBP1, PRAC1, PRADC1, PRAF2, PRAG1, PRAM1, PRAME, PRAMEF12, PRAP1, PRC1, PRCC, PRDM1, PRDM10, PRDM11, PRDM14, PRDM15, PRDM2, PRDM4,
PRDM5, PRDM6, PRDM8, PRDX1, PRDX2, PRDX3, PRDX4, PRDX5, PRDX6, PREB, PRELID1, PRELID2, PRELID3B, PREP, PREX1, PREX2, PRG4, PRICKLE1, PRICKLE2, PRICKLE3, PRICKLE4, PRIM1, PRIMA1, PRIMPOL, PRKAA1,
PRKAB1, PRKAB2, PRKACA, PRKACB, PRKACG, PRKAG2, PRKAR1A, PRKAR1B, PRKAR2A, PRKAR2B, PRKCA, PRKCB, PRKCD, PRKCE, PRKCG, PRKCH, PRKCI, PRKCSH, PRKCZ, PRKD1, PRKD2, PRKD3, PRKG1, PRKG2, PRKN,
PRKRIP1, PRKX, PRM3, PRMT1, PRMT2, PRMT3, PRMT5, PRMT6, PRMT7, PRMT8, PRNT, PROC, PROCA1, PROCR, PRODH, PROKR1, PROKR2, PROM1, PROM2, PRORP, PROS1, PROSER1, PROSER2, PROSER3, PROX2,
PROZ, PRP4K, PRPF18, PRPF19, PRPF3, PRPF31, PRPF38A, PRPF38B, PRPF39, PRPF4, PRPF40A, PRPF40B, PRPF6, PRPF8, PRPS1, PRR11, PRR12, PRR14, PRR15, PRR15L, PRR16, PRR23E, PRR25, PRR29, PRR30,
PRR32, PRR33, PRR7, PRRC1, PRRC2A, PRRC2B, PRRC2C, PRRG4, PRRT2, PRRT3, PRRT4, PRRX1, PRSS16, PRSS21, PRSS22, PRSS23, PRSS27, PRSS33, PRSS36, PRSS37, PRSS38, PRSS42P, PRSS45P, PRSS48, PRSS50,
PRSS53, PRSS54, PRSS55, PRSS57, PRSS8, PRTFDC1, PRTG, PRTN3, PRUNE2, PRXL2B, PRXL2C, PSAP, PSAPL1, PSAT1, PSD2, PSD4, PSEN1, PSENEN, PSG11, PSG3, PSG4, PSG5, PSG6, PSG8, PSG9,
PSIP1, PSKH1, PSKH2, PSMA1, PSMA2, PSMA3, PSMA4, PSMA5, PSMA6, PSMA8, PSMB1, PSMB10, PSMB11, PSMB2, PSMB3, PSMB4, PSMB6, PSMB7, PSMC1, PSMC2, PSMC3, PSMC4, PSMC5, PSMC6, PSMD1,
PSMD10, PSMD12, PSMD13, PSMD14, PSMD2, PSMD3, PSMD4, PSMD5, PSMD6, PSMD7, PSMD8, PSMD9, PSME1, PSME3, PSME3IP1, PSME4, PSMF1, PSMG2, PSMG3, PSPH, PSTK, PSTPIP2, PTAFR, PTAR1, PTBP1,
PTCD2, PTCD3, PTCH1, PTCH2, PTCHD1, PTCHD3, PTCHD4, PTDSS2, PTEN, PTER, PTF1A, PTGDS, PTGER3, PTGER4, PTGES, PTGES2, PTGES3, PTGES3L-AARSD1, PTGFRN, PTGIS, PTGR1, PTGR2, PTGR3, PTH1R, PTHLH,
PTK2, PTK2B, PTK6, PTK7, PTMA, PTMS, PTP4A1, PTP4A2, PTP4A3, PTPA, PTPDC1, PTPMT1, PTPN1, PTPN11, PTPN14, PTPN18, PTPN2, PTPN20, PTPN21, PTPN22, PTPN23, PTPN3, PTPN4, PTPN6, PTPN7,
PTPN9, PTPRA, PTPRB, PTPRCAP, PTPRD, PTPRE, PTPRF, PTPRH, PTPRJ, PTPRK, PTPRM, PTPRQ, PTPRR, PTPRT, PTPRU, PTPRZ1, PTRH1, PTRH2, PTRHD1, PTS, PTTG1, PTTG1IP, PUF60, PUM1, PUM2,
PUM3, PURB, PURG, PUS1, PUS10, PUS3, PUS7, PUS7L, PUSL1, PVR, PVRIG, PWP2, PWWP2A, PWWP3B, PXDN, PXDNL, PXK, PXMP4, PXN, PXT1, PXYLP1, PYCARD, PYCR1, PYGB, PYGL,
PYGO1, PYGO2, PYHIN1, PYM1, PYROXD1, PYROXD2, PYURF, PZP, Q1AN28, Q5VXX5, Q5VZ43, Q5XPU7, Q6ZP70, Q6ZRK0, Q6ZRL6, Q86TS6, Q86VG7, Q8NAS8, Q8NAX6, Q96NP5, Q9H388, Q9H3C3, Q9P1G6, Q9P1L5, QARS,
QKI, QNG1, QPCT, QPCTL, QRFP, QRFPR, QRICH2, QRSL1, QSER1, QSOX2, QTGAL, QTMAN, QTRT1, QTRT2, R3HCC1, R3HCC1L, R3HDM2, R3HDM4, RAB10, RAB11A, RAB11FIP1, RAB11FIP2, RAB11FIP3, RAB11FIP4, RAB11FIP5,
RAB12, RAB13, RAB14, RAB15, RAB17, RAB18, RAB19, RAB1A, RAB1B, RAB21, RAB22A, RAB23, RAB25, RAB26, RAB27A, RAB27B, RAB28, RAB29, RAB2A, RAB30, RAB31, RAB32, RAB33B, RAB34, RAB35,
RAB39B, RAB3A, RAB3B, RAB3C, RAB3D, RAB3GAP1, RAB3GAP2, RAB3IP, RAB40C, RAB41, RAB4A, RAB5A, RAB5B, RAB5C, RAB5IF, RAB6A, RAB6B, RAB6C, RAB7A, RAB9A, RAB9B, RABAC1, RABEP1, RABEPK, RABGGTA,
RABGGTB, RABIF, RABL2A, RABL3, RABL6, RAC1, RAC2, RAC3, RACGAP1, RACK1, RAD1, RAD17, RAD18, RAD21, RAD23A, RAD23B, RAD50, RAD51, RAD51AP2, RAD51B, RAD54B, RAD54L, RAD9A, RAD9B, RADX,
RAE1, RAET1E, RAF1, RAG2, RAI14, RALA, RALB, RALBP1, RALGAPA1, RALGAPA2, RALGAPB, RALGDS, RALGPS2, RALY, RAMAC, RANBP1, RANBP17, RANBP2, RANBP3, RANBP3L, RANBP6, RANBP9, RANGAP1, RANGRF, RAP1A,
RAP1GAP2, RAP1GDS1, RAP2A, RAPGEF1, RAPGEF3, RAPGEF4, RAPGEF5, RAPH1, RAPSN, RARB, RARG, RARRES1, RARS1, RARS2, RASA1, RASA3, RASAL1, RASAL2, RASD1, RASD2, RASEF, RASGEF1A, RASGEF1B, RASGEF1C, RASGRF1,
RASGRF2, RASGRP2, RASGRP4, RASL10B, RASL11A, RASL12, RASSF1, RASSF2, RASSF3, RASSF4, RASSF5, RASSF8, RAVER1, RAVER2, RB1, RB1CC1, RBBP4, RBBP5, RBBP6, RBBP7, RBBP8, RBBP8NL, RBBP9, RBCK1, RBFA,
RBFOX2, RBKS, RBL1, RBL2, RBM10, RBM11, RBM12, RBM12B, RBM15, RBM15B, RBM17, RBM18, RBM19, RBM20, RBM22, RBM23, RBM26, RBM27, RBM28, RBM3, RBM33, RBM34, RBM38, RBM39, RBM41,
RBM42, RBM43, RBM46, RBM47, RBM48, RBM4B, RBM5, RBM6, RBM7, RBM8A, RBMS1, RBMS2, RBMS3, RBMX2, RBMXL1, RBMXL2, RBP1, RBP4, RBP5, RBP7, RBPJL, RBPMS, RBSN, RC3H1, RC3H2,
RCAN1, RCBTB1, RCBTB2, RCC1, RCC1L, RCCD1, RCHY1, RCN3, RCOR1, RCOR2, RCOR3, RDH13, RDH14, RDM1, RDX, REC114, REC8, RECQL, RECQL5, REDIC1, REEP4, REEP5, REEP6, REG1A, REL,
RELA, RELB, RELCH, RELL1, REM1, REN, REP15, REPIN1, REPS1, RER1, RERE, RERGL, RESF1, RESP18, REST, RET, RETNLB, RETREG3, RETSAT, REV1, REV3L, REX1BD, REXO1, REXO1L11P, REXO2,
REXO4, RFC1, RFC2, RFC3, RFC4, RFC5, RFESD, RFFL, RFK, RFNG, RFPL3S, RFPL4A, RFTN2, RFX1, RFX2, RFX3, RFX5, RFX6, RFX7, RFXANK, RGCC, RGL1, RGL3, RGL4, RGMA,
RGN, RGP1, RGPD1, RGPD3, RGPD4, RGPD6, RGPD8, RGS10, RGS11, RGS13, RGS14, RGS16, RGS17, RGS18, RGS22, RGS3, RGS4, RGS5, RGS6, RGS7, RGS7BP, RHAG, RHBDD1, RHBDD2, RHBDD3,
RHBDF2, RHBDL1, RHBDL2, RHEB, RHEBL1, RHEX, RHOA, RHOB, RHOBTB1, RHOBTB3, RHOD, RHOH, RHOJ, RHOT1, RHOT2, RHOU, RHOXF2, RHOXF2B, RHPN1, RHPN2, RIBC1, RIBC2, RIC1, RIC3, RIC8A,
RIC8B, RICTOR, RIF1, RIGI, RIIAD1, RILP, RILPL1, RILPL2, RIMBP2, RIMKLA, RIMKLB, RIMOC1, RIMS1, RIMS2, RIMS4, RIN1, RIN2, RINL, RINT1, RIOK1, RIOK2, RIOK3, RIOX2, RIPK1, RIPK2,
RIPK3, RIPK4, RIPOR2, RIPOR3, RIPPLY3, RIT1, RITA1, RLIG1, RLIM, RLN3, RMC1, RMDN1, RMDN2, RMDN3, RMI1, RMI2, RMND1, RMND5A, RMND5B, RNASE1, RNASE10, RNASE11, RNASE2, RNASE7, RNASE9,
RNASEH2B, RNASEH2C, RNASEK, RNASEK-C17orf49, RNASEL, RNF10, RNF103, RNF11, RNF111, RNF112, RNF113B, RNF114, RNF115, RNF121, RNF122, RNF125, RNF126, RNF128, RNF13, RNF130, RNF133, RNF135, RNF139, RNF14, RNF141,
RNF144A, RNF145, RNF146, RNF148, RNF149, RNF150, RNF151, RNF157, RNF167, RNF17, RNF170, RNF175, RNF180, RNF181, RNF182, RNF186, RNF187, RNF19A, RNF19B, RNF2, RNF20, RNF208, RNF212, RNF213, RNF214,
RNF215, RNF216, RNF220, RNF222, RNF24, RNF25, RNF26, RNF31, RNF32, RNF38, RNF4, RNF40, RNF41, RNF43, RNF5, RNF6, RNF8, RNFT2, RNGTT, RNH1, RNMT, RNPEP, RNPEPL1, RO60, ROBO1,
ROBO2, ROBO3, ROCK1, ROCK2, ROGDI, ROMO1, ROPN1, ROPN1B, ROPN1L, ROR2, RORA, RORB, RP1-241P17, RP9, RPA1, RPA2, RPA3, RPAIN, RPAP1, RPAP2, RPAP3, RPE, RPGR, RPGRIP1, RPGRIP1L,
RPH3AL, RPIA, RPL10, RPL10A, RPL10L, RPL11, RPL12, RPL13, RPL13A, RPL14, RPL17-C18orf32, RPL18, RPL18A, RPL19, RPL21, RPL22L1, RPL23, RPL24, RPL26, RPL26L1, RPL27, RPL27A, RPL28, RPL3, RPL30,
RPL32, RPL34, RPL35, RPL36, RPL38, RPL39L, RPL4, RPL41, RPL5, RPL7, RPL8, RPL9, RPLP2, RPN1, RPN2, RPP14, RPP21, RPP25, RPP30, RPP38, RPP40, RPRD1A, RPRML, RPS12, RPS14,
RPS15, RPS15A, RPS16, RPS17, RPS19BP1, RPS2, RPS20, RPS21, RPS23, RPS25, RPS26, RPS27A, RPS28, RPS29, RPS3, RPS4X, RPS4Y1, RPS4Y2, RPS5, RPS6, RPS6KA1, RPS6KA2, RPS6KA3, RPS6KA4, RPS6KA5,
RPS6KA6, RPS6KB1, RPS6KB2, RPS6KC1, RPS6KL1, RPS7, RPS8, RPS9, RPSA, RPTN, RPTOR, RPUSD1, RPUSD2, RPUSD3, RPUSD4, RRAD, RRAGA, RRAGB, RRAGC, RRAS, RRAS2, RRBP1, RREB1, RRH, RRM2B,
RRN3, RRP15, RRP1B, RRP36, RRP9, RRS1, RSAD1, RSAD2, RSBN1, RSBN1L, RSF1, RSKR, RSL1D1, RSL24D1, RSPH1, RSPH10B2, RSPH14, RSPH3, RSPH4A, RSPH9, RSPO1, RSPO2, RSPO3, RSPRY1, RSRC1,
RSRC2, RTBDN, RTCA, RTCB, RTF1, RTKN, RTL10, RTL3, RTL4, RTL6, RTL8A, RTL8B, RTL8C, RTL9, RTN3, RTN4, RTN4IP1, RTN4R, RTN4RL1, RTN4RL2, RTP2, RTP3, RTP4, RTP5, RTRAF,
RTTN, RUBCN, RUBCNL, RUFY1, RUFY2, RUFY3, RUFY4, RUNDC1, RUNDC3A, RUNDC3B, RUNX1, RUNX2, RUSC1, RUSC2, RUVBL1, RUVBL2, RWDD1, RWDD2A, RWDD2B, RWDD3, RWDD4, RXFP1, RXFP3, RXRA, RXRB,
RXRG, RYBP, RYK, RYR2, RYR3, S100A1, S100A10, S100A11, S100A13, S100A14, S100A16, S100A2, S100A4, S100A6, S100A7, S100A7A, S100B, S100P, S100PBP, S100Z, S1PR1, S1PR3, S1PR4, SAA4, SAAL1,
SAC3D1, SACK1A, SACK1B, SACK1C, SACK1D, SACK1F, SACK1G, SACK1H, SACM1L, SACS, SAE1, SAFB, SAFB2, SAGE1, SALL1, SALL4, SAMD10, SAMD11, SAMD12, SAMD13, SAMD14, SAMD15, SAMD3, SAMD4A, SAMD4B,
SAMD5, SAMD7, SAMD9, SAMD9L, SAMHD1, SAMM50, SAMSN1, SANBR, SAP18, SAP30, SAP30BP, SAR1A, SAR1B, SARDH, SARNP, SARS1, SARS2, SART1, SART3, SASH1, SASH3, SAT1, SAV1, SAXO1, SAXO2,
SAXO4, SAXO5, SAYSD1, SBDS, SBF2, SBNO1, SBNO2, SBSPON, SCAF1, SCAF11, SCAF4, SCAF8, SCAMP2, SCAMP4, SCAND1, SCAND3, SCAP, SCAPER, SCARA3, SCARA5, SCARB2, SCARF1, SCARF2, SCCPDH, SCD,
SCD5, SCEL, SCFD1, SCFD2, SCG2, SCG5, SCGB1A1, SCGB1D2, SCGB1D4, SCGB2A2, SCGB2B2, SCGN, SCIMP, SCIN, SCLT1, SCLY, SCML2, SCN11A, SCN1A, SCN2B, SCN3A, SCN3B, SCN4A, SCN4B, SCN7A,
SCN9A, SCNM1, SCNN1A, SCNN1B, SCNN1D, SCO1, SCO2, SCP2, SCP2D1, SCP2D1-AS1, SCPEP1, SCRG1, SCRIB, SCRN1, SCRN3, SCRT1, SCTR, SCUBE1, SCUBE2, SCYL2, SDAD1, SDC1, SDC2, SDC3, SDC4,
SDCBP, SDCCAG8, SDE2, SDF2, SDF2L1, SDF4, SDHA, SDHAF2, SDHAF3, SDHAF4, SDHB, SDHD, SDK1, SDR16C5, SDR39U1, SDR42E1, SDS, SDSL, SEBOX, SEC13, SEC14L1, SEC14L5, SEC16A, SEC16B, SEC22A,
SEC22C, SEC23IP, SEC24B, SEC24C, SEC24D, SEC31A, SEC31B, SEC61A1, SEC61A2, SEC61B, SEC62, SEC63, SECISBP2, SECISBP2L, SECTM1, SEH1L, SEL1L, SEL1L3, SELENBP1, SELENOH, SELENOK, SELENOM, SELENOS, SELENOT, SELL,
SELP, SEM1, SEMA3A, SEMA3C, SEMA3E, SEMA3F, SEMA3G, SEMA4B, SEMA4D, SEMA5A, SEMA5B, SEMA6A, SEMA6B, SEMA7A, SEMG1, SEMG2, SENP1, SENP2, SENP3, SENP6, SENP7, SENP8, SEPHS1, SEPTIN10, SEPTIN11,
SEPTIN12, SEPTIN14, SEPTIN2, SEPTIN4, SEPTIN6, SEPTIN7, SEPTIN8, SEPTIN9, SERAC1, SERBP1, SERGEF, SERINC1, SERINC2, SERINC3, SERINC4, SERINC5, SERPINA1, SERPINA10, SERPINA3, SERPINA7, SERPINB1, SERPINB10, SERPINB12, SERPINB13, SERPINB3,
SERPINB4, SERPINB5, SERPINB6, SERPINC1, SERPINF1, SERPINF2, SERPING1, SERPINH1, SERPINI1, SERTAD2, SERTAD4, SESN2, SESN3, SET, SETBP1, SETD1B, SETD2, SETD3, SETD4, SETD5, SETD6, SETD7, SETD9, SETDB1, SETDB2,
SETX, SEZ6, SEZ6L2, SF1, SF3A1, SF3A2, SF3A3, SF3B1, SF3B2, SF3B3, SF3B4, SF3B5, SF3B6, SFMBT1, SFMBT2, SFN, SFR1, SFRP1, SFRP2, SFRP4, SFRP5, SFSWAP, SFTA3, SFTPA1, SFTPB,
SFTPC, SFXN1, SFXN2, SFXN3, SFXN4, SFXN5, SGCA, SGCB, SGCG, SGCZ, SGF29, SGIP1, SGK1, SGMS1, SGMS2, SGPL1, SGPP1, SGSH, SGSM1, SGSM2, SGSM3, SGTA, SGTB, SH2B2, SH2B3,
SH2D1B, SH2D3A, SH2D4A, SH2D4B, SH2D5, SH2D6, SH2D7, SH3BGR, SH3BGRL2, SH3BP2, SH3BP4, SH3BP5L, SH3D19, SH3GL1, SH3GL2, SH3GLB1, SH3GLB2, SH3PXD2A, SH3PXD2B, SH3RF2, SH3RF3, SH3TC1, SH3TC2, SH3YL1, SHANK1,
SHANK3, SHARPIN, SHB, SHC1, SHC2, SHC3, SHE, SHF, SHFL, SHH, SHISA4, SHISA6, SHISA7, SHISAL1, SHISAL2B, SHKBP1, SHLD2, SHMT1, SHMT2, SHOC2, SHPRH, SHROOM1, SHROOM2, SHROOM3, SHROOM4,
SHTN1, SIAE, SIAH1, SIDT1, SIGIRR, SIGLEC6, SIGLEC7, SIGLEC8, SIGLEC9, SIGLECL1, SIGMAR1, SIK1, SIK3, SIKE1, SIL1, SIM1, SIM2, SIN3A, SIN3B, SIPA1, SIPA1L1, SIPA1L2, SIPA1L3, SIRAL1, SIRAL2,
SIRPA, SIRPB2, SIRPD, SIRT1, SIRT2, SIRT3, SIRT4, SIRT5, SIRT7, SIT1, SIX1, SIX2, SIX4, SIX6, SKA1, SKA2, SKA3, SKAP1, SKAP2, SKI, SKIC3, SKIC8, SKIDA1, SKIL, SKOR1,
SKOR2, SKP1, SKP2, SLAIN1, SLAIN2, SLAMF6, SLAMF7, SLAMF9, SLBP, SLC10A1, SLC10A2, SLC10A3, SLC10A4, SLC10A6, SLC10A7, SLC11A1, SLC11A2, SLC12A1, SLC12A2, SLC12A4, SLC12A6, SLC12A7, SLC12A8, SLC13A1, SLC13A3,
SLC14A1, SLC14A2, SLC15A1, SLC15A3, SLC15A4, SLC15A5, SLC16A1, SLC16A14, SLC16A3, SLC16A4, SLC16A6, SLC16A7, SLC17A2, SLC17A3, SLC17A4, SLC17A5, SLC17A6, SLC17A7, SLC18A2, SLC18B1, SLC19A2, SLC19A3, SLC1A1, SLC1A2, SLC1A4,
SLC1A5, SLC1A6, SLC20A1, SLC20A2, SLC22A1, SLC22A15, SLC22A16, SLC22A17, SLC22A2, SLC22A23, SLC22A24, SLC22A25, SLC22A3, SLC22A5, SLC22A7, SLC23A1, SLC23A2, SLC23A3, SLC24A1, SLC24A2, SLC24A3, SLC25A1, SLC25A10, SLC25A11, SLC25A12,
SLC25A13, SLC25A15, SLC25A2, SLC25A20, SLC25A21, SLC25A22, SLC25A23, SLC25A24, SLC25A25, SLC25A26, SLC25A27, SLC25A3, SLC25A30, SLC25A31, SLC25A32, SLC25A33, SLC25A36, SLC25A37, SLC25A38, SLC25A4, SLC25A40, SLC25A42, SLC25A43, SLC25A5, SLC25A51,
SLC25A52, SLC25A53, SLC25A6, SLC26A1, SLC26A11, SLC26A2, SLC26A6, SLC26A8, SLC27A1, SLC27A2, SLC27A3, SLC27A4, SLC28A2, SLC28A3, SLC29A1, SLC29A2, SLC29A3, SLC2A1, SLC2A10, SLC2A14, SLC2A2, SLC2A3, SLC2A4, SLC2A5, SLC2A6,
SLC2A7, SLC2A9, SLC30A1, SLC30A2, SLC30A3, SLC30A5, SLC30A6, SLC30A7, SLC30A9, SLC31A1, SLC31A2, SLC33A1, SLC34A1, SLC34A2, SLC35A2, SLC35A3, SLC35B2, SLC35B3, SLC35B4, SLC35D2, SLC35D3, SLC35E1, SLC35E2A, SLC35E2B, SLC35F1,
SLC35F2, SLC35F3, SLC35F4, SLC35F5, SLC35H1, SLC36A1, SLC36A3, SLC36A4, SLC37A1, SLC37A2, SLC37A3, SLC38A1, SLC38A10, SLC38A11, SLC38A12, SLC38A2, SLC38A4, SLC38A5, SLC38A6, SLC38A7, SLC38A9, SLC39A1, SLC39A10, SLC39A2, SLC39A3,
SLC39A5, SLC39A6, SLC39A8, SLC39A9, SLC41A1, SLC41A2, SLC41A3, SLC43A1, SLC43A3, SLC44A3, SLC44A5, SLC45A1, SLC45A4, SLC46A1, SLC46A2, SLC46A3, SLC47A1, SLC47A2, SLC4A10, SLC4A11, SLC4A1AP, SLC4A2, SLC4A3, SLC4A4, SLC4A5,
SLC4A7, SLC4A8, SLC50A1, SLC51A, SLC51B, SLC52A1, SLC52A3, SLC5A1, SLC5A10, SLC5A11, SLC5A12, SLC5A3, SLC5A5, SLC5A9, SLC60A2, SLC61A1, SLC66A1, SLC66A1LP, SLC66A2, SLC66A3, SLC67A2, SLC6A1, SLC6A11, SLC6A12, SLC6A13,
SLC6A14, SLC6A17, SLC6A20, SLC6A3, SLC6A6, SLC6A7, SLC6A8, SLC6A9, SLC71A2, SLC75A1, SLC7A10, SLC7A14, SLC7A2, SLC7A3, SLC7A4, SLC7A5, SLC7A6OS, SLC7A7, SLC8A3, SLC9A1, SLC9A2, SLC9A5, SLC9A6, SLC9A7, SLC9A8,
SLC9A9, SLC9B1, SLC9B2, SLC9C1, SLC9C2, SLC9D1, SLCO2A1, SLCO2B1, SLCO4A1, SLCO4C1, SLCO5A1, SLF1, SLF2, SLFN12L, SLFN5, SLIRP, SLIRP-OT1, SLIT2, SLIT3, SLITRK1, SLITRK2, SLITRK3, SLITRK4, SLITRK5, SLITRK6,
SLK, SLMAP, SLN, SLPI, SLTM, SLU7, SLURP1, SLX1B, SLX4, SLX4IP, SLX9, SMAD1, SMAD2, SMAD3, SMAD4, SMAD5, SMAD7, SMAD9, SMAGP, SMAP1, SMAP2, SMARCA2, SMARCA4, SMARCA5, SMARCAL1,
SMARCB1, SMARCC1, SMARCC2, SMARCD1, SMARCE1, SMC1A, SMC3, SMC4, SMC5, SMC6, SMCO1, SMCO2, SMCO3, SMCO4, SMCR8, SMDT1, SMG1, SMG6, SMG7, SMG8, SMG9, SMIM14, SMIM19, SMIM20, SMIM23,
SMIM24, SMIM7, SMN2, SMO, SMOC1, SMOX, SMPD1, SMPD2, SMPD3, SMPD4, SMPDL3A, SMPDL3B, SMS, SMTNL1, SMTNL2, SMU1, SMYD2, SMYD3, SMYD4, SMYD5, SNAI1, SNAI3, SNAP23, SNAP29, SNAP47,
SNAP91, SNAPC4, SNAPC5, SNAPIN, SNCA, SNCAIP, SND1, SNF8, SNIP1, SNN, SNORC, SNRK, SNRNP200, SNRNP25, SNRNP27, SNRNP35, SNRNP40, SNRNP48, SNRNP70, SNRPA, SNRPA1, SNRPC, SNRPD1, SNRPD2, SNRPD3,
SNRPG, SNTA1, SNTB1, SNTN, SNU13, SNUPN, SNW1, SNX1, SNX10, SNX11, SNX12, SNX14, SNX15, SNX16, SNX17, SNX18, SNX19, SNX2, SNX21, SNX22, SNX24, SNX27, SNX29, SNX3, SNX30,
SNX31, SNX32, SNX33, SNX4, SNX5, SNX7, SNX8, SNX9, SOAT1, SOAT2, SOBP, SOCS1, SOCS2, SOCS3, SOCS5, SOCS6, SOD1, SOD2, SOFU1, SON, SORBS1, SORBS2, SORBS3, SORCS1, SORCS3,
SORD, SORL1, SOS1, SOS2, SOST, SOWAHA, SOWAHB, SOWAHC, SOWAHD, SOX17, SOX2, SOX30, SOX4, SOX6, SOX7, SOX8, SOX9, SP1, SP100, SP110, SP140, SP2, SP3, SP6, SP9

Gene set: Bronchus
